Organism: Caenorhabditis elegans
Source: Alliance of Genome Resources disease annotations
Evidence codes: IEA electronic annotation

Associated genes (1):
- nex-2 (Annexin): implicated via orthology, IEA based on ANXA11 (Hsa)

Disease: inclusion body myopathy and brain white matter abnormalities
An inclusion body myopathy with Paget disease of bone and frontotemporal dementia that is characterized by proximal limb girdle muscle weakness affecting the lower and upper limbs and resulting in gait difficulties and scapular winging and that has material basis in heterozygous mutation in the ANXA11 gene on chromosome 10q22.
Identifier: DOID:0081121
Synonyms: IBMWMA; MSP6; multisystem proteinopathy 6
Parent terms: is a autosomal dominant disease; is a inclusion body myopathy with Paget disease of bone and frontotemporal dementia; is a Leukoencephalopathies
